GO term: VCP-NSFL1C complex
Species: Xenopus laevis
Database: Gene Ontology annotations
Description: A protein complex between the ATPase VCP (p97) and its cofactor p47 (NSFL1C). In human, the protein complex consists of one homotrimer of NSFL1C/p47 per homohexamer of VCP/p97.
Identifier: GO:1990730
Synonyms: p97-p47 complex
Parent terms: is a protein-containing complex; part of cytoplasm
Aspect: cellular component
Evidence codes: IEA electronic annotation

Genes annotated directly (2):
- nsfl1c.L (NSFL1 (p97) cofactor (p47) L homeolog): part of, IEA
- nsfl1c.S (NSFL1 (p97) cofactor (p47) S homeolog): part of, IEA
